Organism: Homo sapiens
Source: Human Protein Atlas

Genes (385):
- A1CF: (cell type enhanced, 73.3 nCPM)
- AC004556.3: (cell type enhanced, 19.3 nCPM)
- ACAA2: (cell type enhanced, 170.3 nCPM)
- ACADS: (cell type enhanced, 204.0 nCPM)
- ACVRL1: (cell type enhanced, 27.5 nCPM)
- ADGRG7: (cell type enhanced, 29.7 nCPM)
- ADH1C (alcohol dehydrogenase 1C (class I), gamma polypeptide): (cell type enhanced, 182.6 nCPM)
- ADSL: (cell type enhanced, 33.7 nCPM)
- ADTRP: (cell type enhanced, 78.9 nCPM)
- AGMAT: (cell type enhanced, 41.1 nCPM)
- AGR2: (cell type enhanced, 1667.4 nCPM)
- AGR3 (anterior gradient 3, protein disulphide isomerase family member): (cell type enhanced, 651.9 nCPM)
- AIFM3: (cell type enhanced, 4.7 nCPM)
- AKR1C3: (cell type enhanced, 265.8 nCPM)
- AKR7L: (cell type enhanced, 7.8 nCPM)
- ALDH1B1: (cell type enhanced, 51.5 nCPM)
- AMN: (cell type enhanced, 237.6 nCPM)
- ANKRD40CL: (cell type enhanced, 56.4 nCPM)
- ANO9: (cell type enhanced, 52.5 nCPM)
- ANXA13: (cell type enhanced, 66.9 nCPM)
- AOC1: (cell type enhanced, 94.8 nCPM)
- AP1M2: (cell type enhanced, 137.9 nCPM)
- ARHGAP11B: (cell type enhanced, 3.6 nCPM)
- ARHGAP8: (cell type enhanced, 11.8 nCPM)
- ARL14: (cell type enhanced, 83.5 nCPM)
- ARL6IP1: (cell type enhanced, 192.4 nCPM)
- ARL6IP4: (cell type enhanced, 93.0 nCPM)
- ARPC4-TTLL3: (cell type enhanced, 17.2 nCPM)
- ARSL: (cell type enhanced, 79.8 nCPM)
- ASL: (cell type enhanced, 131.6 nCPM)
- ASPM: (cell type enhanced, 59.5 nCPM)
- ATP2C2: (cell type enhanced, 193.8 nCPM)
- ATP5MC1: (cell type enhanced, 863.3 nCPM)
- ATP5MC3: (cell type enhanced, 1479.1 nCPM)
- AURKB: (cell type enhanced, 60.0 nCPM)
- B3GNT7: (cell type enhanced, 185.7 nCPM)
- B4GALNT2 (beta-1,4-N-acetyl-galactosaminyltransferase 2 (SID blood group)): (cell type enhanced, 27.3 nCPM)
- BACC1: (cell type enhanced, 6.8 nCPM)
- BATF2: (cell type enhanced, 8.2 nCPM)
- BCL2L15: (cell type enhanced, 66.6 nCPM)
- BIRC5: (cell type enhanced, 105.2 nCPM)
- BMP3: (cell type enhanced, 21.4 nCPM)
- BOLA3: (cell type enhanced, 189.5 nCPM)
- BTNL3 (butyrophilin like 3): (cell type enhanced, 51.6 nCPM)
- C19orf33: (cell type enhanced, 531.9 nCPM)
- C1orf210: (cell type enhanced, 47.3 nCPM)
- C9orf152: (cell type enhanced, 74.5 nCPM)
- CA7: (cell type enhanced, 40.2 nCPM)
- CALML4: (cell type enhanced, 8.9 nCPM)
- CAPN5: (cell type enhanced, 64.8 nCPM)
- CASP1: (cell type enhanced, 83.5 nCPM)
- CASP5: (cell type enhanced, 9.9 nCPM)
- CASP6: (cell type enhanced, 95.5 nCPM)
- CBLC: (cell type enhanced, 103.4 nCPM)
- CCDC195: (cell type enhanced, 1.8 nCPM)
- CCL15: (cell type enhanced, 5.9 nCPM)
- CCL25: (group enriched, 387.9 nCPM)
- CCNA2: (cell type enhanced, 60.2 nCPM)
- CCNB1: (cell type enhanced, 101.6 nCPM)
- CDC20: (cell type enhanced, 103.3 nCPM)
- CDC25C: (cell type enhanced, 37.3 nCPM)
- CDCA3 (cell division cycle associated 3): (cell type enhanced, 49.1 nCPM)
- CDCA7: (cell type enhanced, 109.7 nCPM)
- CDCA8 (cell division cycle associated 8): (cell type enhanced, 45.0 nCPM)
- CDH17: (cell type enhanced, 327.1 nCPM)
- CDHR1: (cell type enhanced, 47.2 nCPM)
- CDK1: (cell type enhanced, 76.4 nCPM)
- CDT1: (cell type enhanced, 58.5 nCPM)
- CDX1: (cell type enhanced, 284.3 nCPM)
- CDX2 (caudal type homeobox 2): (cell type enhanced, 192.9 nCPM)
- CENPA: (cell type enhanced, 43.9 nCPM)
- CENPF: (cell type enhanced, 105.0 nCPM)
- CENPM: (cell type enhanced, 86.6 nCPM)
- CENPN: (cell type enhanced, 57.3 nCPM)
- CENPV: (cell type enhanced, 98.9 nCPM)
- CENPW: (cell type enhanced, 119.5 nCPM)
- CENPX: (cell type enhanced, 283.1 nCPM)
- CEP55: (cell type enhanced, 25.7 nCPM)
- CES3: (cell type enhanced, 42.2 nCPM)
- CHCHD10: (cell type enhanced, 909.6 nCPM)
- CHP2 (calcineurin like EF-hand protein 2): (cell type enhanced, 234.6 nCPM)
- CHST5: (cell type enhanced, 10.9 nCPM)
- CIST1 (colon, intestine and stomach enriched 1): (cell type enhanced, 87.1 nCPM)
- CKMT1A: (cell type enhanced, 113.2 nCPM)
- CKMT1B: (cell type enhanced, 136.7 nCPM)
- CKS1B: (cell type enhanced, 170.4 nCPM)
- CLDN15: (cell type enhanced, 146.6 nCPM)
- CLDN3: (cell type enhanced, 1531.7 nCPM)
- CLRN3: (cell type enhanced, 52.6 nCPM)
- CMBL: (cell type enhanced, 213.9 nCPM)
- COX5A: (cell type enhanced, 1176.7 nCPM)
- COX5B: (cell type enhanced, 1750.3 nCPM)
- COX6A1: (cell type enhanced, 240.1 nCPM)
- COXFA4L3: (cell type enhanced, 2389.2 nCPM)
- CPA6: (cell type enhanced, 207.6 nCPM)
- CYC1: (cell type enhanced, 632.2 nCPM)
- CYP2W1: (cell type enhanced, 10.8 nCPM)
- CYP4F12: (cell type enhanced, 47.2 nCPM)
- DCTPP1: (cell type enhanced, 161.1 nCPM)
- DEPDC1: (cell type enhanced, 30.7 nCPM)
- DHPS: (cell type enhanced, 20.8 nCPM)
- DISP2 (dispatched RND transporter family member 2): (cell type enhanced, 13.8 nCPM)
- DMBT1: (cell type enhanced, 307.8 nCPM)
- DNAJC22: (cell type enhanced, 34.4 nCPM)
- DNAJC25-GNG10: (cell type enhanced, 6.5 nCPM)
- DNPH1: (cell type enhanced, 289.4 nCPM)
- DQX1: (cell type enhanced, 13.6 nCPM)
- DTYMK: (cell type enhanced, 107.9 nCPM)
- E2F8: (cell type enhanced, 17.7 nCPM)
- EDN1: (cell type enhanced, 170.1 nCPM)
- EEF1A1: (cell type enhanced, 3989.8 nCPM)
- EEF1G: (cell type enhanced, 70.1 nCPM)
- EFNA2: (cell type enhanced, 39.2 nCPM)
- EIF4EBP3: (cell type enhanced, 15.8 nCPM)
- EIF5AL1: (cell type enhanced, 44.6 nCPM)
- ELL3: (cell type enhanced, 1.8 nCPM)
- ELMO3: (cell type enhanced, 46.9 nCPM)
- ENSG00000111780: (cell type enhanced, 43.3 nCPM)
- ENSG00000260342: (cell type enhanced, 14.6 nCPM)
- ENSG00000262660: (cell type enhanced, 43.9 nCPM)
- ENSG00000267261: (cell type enhanced, 17.2 nCPM)
- ENSG00000290318: (cell type enhanced, 5.9 nCPM)
- EPCAM: (cell type enhanced, 1859.2 nCPM)
- EPHB2: (cell type enhanced, 209.9 nCPM)
- EPS8L3: (cell type enhanced, 101.2 nCPM)
- ERN2: (cell type enhanced, 66.0 nCPM)
- ETHE1: (cell type enhanced, 501.1 nCPM)
- F12: (cell type enhanced, 50.9 nCPM)
- F2RL1: (cell type enhanced, 65.4 nCPM)
- FABP1: (cell type enhanced, 5231.9 nCPM)
- FCGRT: (cell type enhanced, 572.7 nCPM)
- FGFR4: (cell type enhanced, 38.1 nCPM)
- FIBCD1 (fibrinogen C domain containing 1): (cell type enhanced, 10.4 nCPM)
- FOXA3: (cell type enhanced, 48.0 nCPM)
- FOXD2: (cell type enhanced, 14.5 nCPM)
- FOXM1: (cell type enhanced, 34.1 nCPM)
- FUT6 (fucosyltransferase 6): (cell type enhanced, 47.1 nCPM)
- FXYD3: (cell type enhanced, 18.8 nCPM)
- FZD5: (cell type enhanced, 53.8 nCPM)
- GABARAP: (cell type enhanced, 204.7 nCPM)
- GAL3ST2: (cell type enhanced, 3.6 nCPM)
- GAS2L3: (cell type enhanced, 65.7 nCPM)
- GATD3 (glutamine amidotransferase class 1 domain containing 3): (cell type enhanced, 35.3 nCPM)
- GBA3: (cell type enhanced, 75.1 nCPM)
- GCNT3: (cell type enhanced, 68.5 nCPM)
- GGT6: (cell type enhanced, 86.6 nCPM)
- GJB1: (cell type enhanced, 75.5 nCPM)
- GMNN: (cell type enhanced, 215.1 nCPM)
- GNG5: (cell type enhanced, 256.7 nCPM)
- GPA33: (cell type enhanced, 131.0 nCPM)
- GPR15LG: (cell type enhanced, 394.3 nCPM)
- GPR160: (cell type enhanced, 238.9 nCPM)
- GPR35: (cell type enhanced, 41.3 nCPM)
- GPX2: (cell type enhanced, 484.5 nCPM)
- GSTA1 (glutathione S-transferase alpha 1): (cell type enhanced, 695.6 nCPM)
- GSTA2: (cell type enhanced, 86.6 nCPM)
- GSTM4: (cell type enhanced, 117.2 nCPM)
- GTSE1: (cell type enhanced, 43.5 nCPM)
- GUCY2C: (cell type enhanced, 115.8 nCPM)
- H4C11: (cell type enhanced, 6.4 nCPM)
- HADH: (cell type enhanced, 237.3 nCPM)
- HAUS4 (HAUS augmin like complex subunit 4): (cell type enhanced, 44.3 nCPM)
- HEPH: (cell type enhanced, 146.1 nCPM)
- HES1: (cell type enhanced, 1065.2 nCPM)
- HJURP: (cell type enhanced, 22.5 nCPM)
- HMGB2: (cell type enhanced, 659.0 nCPM)
- HMGCS2: (cell type enhanced, 322.5 nCPM)
- HMMR: (cell type enhanced, 64.6 nCPM)
- HNF1A: (cell type enhanced, 14.2 nCPM)
- HNF4A: (cell type enhanced, 348.2 nCPM)
- HNF4G: (cell type enhanced, 264.9 nCPM)
- HNRNPA1L3: (cell type enhanced, 60.2 nCPM)
- HOXA13: (cell type enhanced, 11.4 nCPM)
- HOXB13: (cell type enhanced, 54.0 nCPM)
- HOXB7: (cell type enhanced, 80.1 nCPM)
- HOXD1 (homeobox D1): (cell type enhanced, 22.4 nCPM)
- HOXD13: (cell type enhanced, 10.0 nCPM)
- HPDL: (cell type enhanced, 14.9 nCPM)
- HR: (cell type enhanced, 21.0 nCPM)
- HSD11B2: (cell type enhanced, 230.8 nCPM)
- HSD3B7: (cell type enhanced, 28.6 nCPM)
- HTR1D: (cell type enhanced, 1.6 nCPM)
- HTR4: (cell type enhanced, 98.8 nCPM)
- IER3IP1: (cell type enhanced, 24.0 nCPM)
- IGFL2: (cell type enhanced, 2.5 nCPM)
- IHH: (cell type enhanced, 25.7 nCPM)
- IL17RE: (cell type enhanced, 50.7 nCPM)
- IMPDH2: (cell type enhanced, 105.8 nCPM)
- INAVA: (cell type enhanced, 57.4 nCPM)
- IQCM (IQ motif containing M): (cell type enhanced, 44.0 nCPM)
- IQGAP3: (cell type enhanced, 27.7 nCPM)
- ISX: (cell type enhanced, 22.9 nCPM)
- ITM2C (integral membrane protein 2C): (cell type enhanced, 790.7 nCPM)
- IYD (iodotyrosine deiodinase): (cell type enhanced, 12.8 nCPM)
- KCNJ13: (cell type enhanced, 36.9 nCPM)
- KCNV1: (cell type enhanced, 1.7 nCPM)
- KIF14: (cell type enhanced, 47.3 nCPM)
- KIF18B: (cell type enhanced, 22.6 nCPM)
- KIF20A: (cell type enhanced, 9.5 nCPM)
- KIF23: (cell type enhanced, 33.7 nCPM)
- KIF4A: (cell type enhanced, 33.3 nCPM)
- KIFC1: (cell type enhanced, 17.1 nCPM)
- KRT20: (cell type enhanced, 12.0 nCPM)
- KRT8: (cell type enhanced, 3101.5 nCPM)
- KRTCAP3: (cell type enhanced, 197.4 nCPM)
- LCT: (cell type enhanced, 4.0 nCPM)
- LEFTY1: (cell type enhanced, 190.1 nCPM)
- LGALS2: (cell type enhanced, 688.6 nCPM)
- LGALS3: (cell type enhanced, 2414.7 nCPM)
- LGALS4: (cell type enhanced, 3292.5 nCPM)
- LGALS9: (cell type enhanced, 108.6 nCPM)
- LRATD1: (cell type enhanced, 158.1 nCPM)
- LRRC19 (leucine rich repeat containing 19): (cell type enhanced, 41.4 nCPM)
- LRRC31: (cell type enhanced, 14.3 nCPM)
- MAD2L1: (cell type enhanced, 69.5 nCPM)
- MALRD1: (cell type enhanced, 296.6 nCPM)
- MAOA: (cell type enhanced, 357.0 nCPM)
- MARVELD3: (cell type enhanced, 74.7 nCPM)
- MELK: (cell type enhanced, 41.1 nCPM)
- MICOS10: (cell type enhanced, 358.2 nCPM)
- MISP (mitotic spindle positioning): (cell type enhanced, 190.7 nCPM)
- MKI67: (cell type enhanced, 104.2 nCPM)
- MNX1: (cell type enhanced, 22.4 nCPM)
- MOGAT2: (cell type enhanced, 42.4 nCPM)
- MOGAT3: (cell type enhanced, 37.3 nCPM)
- MPST: (cell type enhanced, 379.8 nCPM)
- MRM1: (cell type enhanced, 5.4 nCPM)
- MRPL11: (cell type enhanced, 179.0 nCPM)
- MRPL12: (cell type enhanced, 18.3 nCPM)
- MRPL2: (cell type enhanced, 45.7 nCPM)
- MRPL38: (cell type enhanced, 16.1 nCPM)
- MRPL46: (cell type enhanced, 21.3 nCPM)
- MRPL53: (cell type enhanced, 15.3 nCPM)
- MT1E: (cell type enhanced, 2686.0 nCPM)
- MT1F (metallothionein 1F): (cell type enhanced, 733.7 nCPM)
- MT1H: (cell type enhanced, 802.8 nCPM)
- MT1M: (cell type enhanced, 463.9 nCPM)
- MTFP1: (cell type enhanced, 49.0 nCPM)
- MTMR11: (cell type enhanced, 46.7 nCPM)
- MUC12: (cell type enhanced, 276.2 nCPM)
- MUC13: (cell type enhanced, 271.6 nCPM)
- MUC3A (mucin 3A, cell surface associated): (cell type enhanced, 108.6 nCPM)
- MUTYH: (cell type enhanced, 7.8 nCPM)
- MXD3 (MAX dimerization protein 3): (cell type enhanced, 37.4 nCPM)
- MYH14: (cell type enhanced, 437.5 nCPM)
- MYO7B: (cell type enhanced, 77.1 nCPM)
- NAPRT: (cell type enhanced, 152.2 nCPM)
- NAT2: (cell type enhanced, 9.2 nCPM)
- NBL1: (cell type enhanced, 214.3 nCPM)
- NDC80: (cell type enhanced, 29.6 nCPM)
- NDUFA13: (cell type enhanced, 407.3 nCPM)
- NDUFV2: (cell type enhanced, 147.5 nCPM)
- NGEF: (cell type enhanced, 40.9 nCPM)
- NHEJ1: (cell type enhanced, 11.1 nCPM)
- NHERF4: (cell type enhanced, 26.8 nCPM)
- NOL12: (cell type enhanced, 14.5 nCPM)
- NOS2: (cell type enhanced, 11.6 nCPM)
- NOX1: (group enriched, 97.0 nCPM)
- NOXO1: (cell type enhanced, 26.8 nCPM)
- NR1H4: (cell type enhanced, 137.8 nCPM)
- NR1I2: (cell type enhanced, 16.1 nCPM)
- NR5A2: (cell type enhanced, 244.1 nCPM)
- NRARP: (cell type enhanced, 118.3 nCPM)
- NUSAP1: (cell type enhanced, 17.9 nCPM)
- NXPE1: (group enriched, 276.8 nCPM)
- NXPE2: (cell type enhanced, 6.6 nCPM)
- NXPE4: (group enriched, 109.5 nCPM)
- OLFM4: (cell type enhanced, 1899.8 nCPM)
- OOEP: (cell type enhanced, 1261.5 nCPM)
- OTC (ornithine transcarbamylase): (cell type enhanced, 37.6 nCPM)
- OXER1: (cell type enhanced, 4.9 nCPM)
- PARPBP: (cell type enhanced, 39.6 nCPM)
- PDE4C: (cell type enhanced, 6.3 nCPM)
- PHGR1: (cell type enhanced, 8666.9 nCPM)
- PIF1: (cell type enhanced, 12.7 nCPM)
- PIGR: (cell type enhanced, 4471.2 nCPM)
- PIGZ: (cell type enhanced, 69.0 nCPM)
- PIMREG: (cell type enhanced, 18.9 nCPM)
- PKMYT1: (cell type enhanced, 20.1 nCPM)
- PLA2G10: (cell type enhanced, 24.6 nCPM)
- PLCB3: (cell type enhanced, 84.9 nCPM)
- PLEK2: (cell type enhanced, 56.1 nCPM)
- PLEKHJ1: (cell type enhanced, 246.6 nCPM)
- PLK1 (polo like kinase 1): (cell type enhanced, 55.1 nCPM)
- POF1B (POF1B actin binding protein): (cell type enhanced, 192.4 nCPM)
- POLD4: (cell type enhanced, 104.7 nCPM)
- PPP1R14D: (cell type enhanced, 104.3 nCPM)
- PPP1R1B: (cell type enhanced, 351.5 nCPM)
- PRAC1: (group enriched, 553.2 nCPM)
- PRAC2: (cell type enhanced, 53.3 nCPM)
- PRC1 (protein regulator of cytokinesis 1): (cell type enhanced, 40.9 nCPM)
- PRR15: (cell type enhanced, 56.7 nCPM)
- PRR15L: (cell type enhanced, 104.7 nCPM)
- PTGDR: (cell type enhanced, 34.6 nCPM)
- PTPRH: (cell type enhanced, 32.8 nCPM)
- PTTG1: (cell type enhanced, 201.8 nCPM)
- PYCARD: (cell type enhanced, 295.7 nCPM)
- QTRT1: (cell type enhanced, 240.8 nCPM)
- R3HDML: (cell type enhanced, 5.7 nCPM)
- RAD51AP1: (cell type enhanced, 41.9 nCPM)
- RARRES2: (cell type enhanced, 496.7 nCPM)
- RBBP8NL: (cell type enhanced, 27.0 nCPM)
- RDH5: (cell type enhanced, 4.3 nCPM)
- RHPN2: (cell type enhanced, 291.6 nCPM)
- RNASEH2A: (cell type enhanced, 16.7 nCPM)
- RNF186: (cell type enhanced, 90.8 nCPM)
- RPL17: (cell type enhanced, 611.7 nCPM)
- RPL36A: (cell type enhanced, 2165.0 nCPM)
- RPS10: (cell type enhanced, 2348.2 nCPM)
- RPS17: (cell type enhanced, 3075.6 nCPM)
- RPS29: (cell type enhanced, 7357.0 nCPM)
- RRM2: (cell type enhanced, 146.4 nCPM)
- RUMY4: (cell type enhanced, 5.4 nCPM)
- SACK1E: (cell type enhanced, 65.9 nCPM)
- SAMD13: (cell type enhanced, 44.1 nCPM)
- SAPCD2: (cell type enhanced, 25.2 nCPM)
- SATB2: (cell type enhanced, 273.7 nCPM)
- SELENBP1: (cell type enhanced, 446.1 nCPM)
- SELENOH: (cell type enhanced, 125.3 nCPM)
- SEMA4G: (cell type enhanced, 35.8 nCPM)
- SGO1: (cell type enhanced, 40.4 nCPM)
- SKA3 (spindle and kinetochore associated complex subunit 3): (cell type enhanced, 16.6 nCPM)
- SLC17A4: (cell type enhanced, 20.5 nCPM)
- SLC25A10: (cell type enhanced, 58.0 nCPM)
- SLC27A4: (cell type enhanced, 198.6 nCPM)
- SLC28A2: (cell type enhanced, 39.2 nCPM)
- SLC39A4: (cell type enhanced, 59.5 nCPM)
- SLC6A7: (cell type enhanced, 15.6 nCPM)
- SLC9A2: (cell type enhanced, 84.3 nCPM)
- SMIM22: (cell type enhanced, 664.4 nCPM)
- SMIM31: (cell type enhanced, 61.9 nCPM)
- SMIM32: (group enriched, 17.5 nCPM)
- SMIM44: (cell type enhanced, 1.6 nCPM)
- SMPDL3B: (cell type enhanced, 43.5 nCPM)
- SNRPD3: (cell type enhanced, 85.0 nCPM)
- SNX15: (cell type enhanced, 6.4 nCPM)
- SOWAHA: (cell type enhanced, 21.1 nCPM)
- SPR: (cell type enhanced, 60.5 nCPM)
- SQOR: (cell type enhanced, 197.8 nCPM)
- SRI: (cell type enhanced, 605.0 nCPM)
- ST6GALNAC1: (cell type enhanced, 108.4 nCPM)
- STAP2: (cell type enhanced, 177.8 nCPM)
- STEAP1B: (cell type enhanced, 591.7 nCPM)
- SUCLG1: (cell type enhanced, 434.9 nCPM)
- SULT1B1: (cell type enhanced, 93.8 nCPM)
- SULT1E1: (cell type enhanced, 21.8 nCPM)
- SYCE1L: (cell type enhanced, 70.4 nCPM)
- SYT13: (cell type enhanced, 36.5 nCPM)
- TAC3: (cell type enhanced, 22.4 nCPM)
- TACO1: (cell type enhanced, 20.7 nCPM)
- TCEA3: (cell type enhanced, 168.8 nCPM)
- TEDC1: (cell type enhanced, 29.2 nCPM)
- TERT: (cell type enhanced, 2.8 nCPM)
- TK1: (cell type enhanced, 143.9 nCPM)
- TKFC: (cell type enhanced, 71.9 nCPM)
- TMEM106C: (cell type enhanced, 254.1 nCPM)
- TMEM141: (cell type enhanced, 44.3 nCPM)
- TMEM171: (cell type enhanced, 63.0 nCPM)
- TMEM176A: (cell type enhanced, 227.7 nCPM)
- TMEM236 (transmembrane protein 236): (cell type enhanced, 64.0 nCPM)
- TMEM45B: (cell type enhanced, 185.3 nCPM)
- TMEM54: (cell type enhanced, 343.5 nCPM)
- TMPRSS15: (cell type enhanced, 28.9 nCPM)
- TMSB10: (cell type enhanced, 9113.1 nCPM)
- TMT1B: (cell type enhanced, 30.9 nCPM)
- TNFRSF11A (TNF receptor superfamily member 11a): (cell type enhanced, 55.1 nCPM)
- TOP2A: (cell type enhanced, 152.2 nCPM)
- TOR4A: (cell type enhanced, 33.6 nCPM)
- TPX2: (cell type enhanced, 61.4 nCPM)
- TRABD2A: (cell type enhanced, 121.6 nCPM)
- TROAP: (cell type enhanced, 34.9 nCPM)
- TRPM4 (transient receptor potential cation channel subfamily M member 4): (cell type enhanced, 91.5 nCPM)
- TSPAN8: (cell type enhanced, 1562.0 nCPM)
- TST: (cell type enhanced, 209.0 nCPM)
- TYMS: (cell type enhanced, 123.0 nCPM)
- UBE2C: (cell type enhanced, 232.5 nCPM)
- UBE2T: (cell type enhanced, 69.7 nCPM)
- UGT2B17: (group enriched, 157.2 nCPM)
- URAD: (cell type enhanced, 69.7 nCPM)
- USH1C: (cell type enhanced, 142.3 nCPM)
- UTS2 (urotensin 2): (cell type enhanced, 10.0 nCPM)
- VDR: (cell type enhanced, 121.9 nCPM)
- VIL1: (cell type enhanced, 180.1 nCPM)
- ZNF296 (zinc finger protein 296): (cell type enhanced, 29.2 nCPM)
- ZWINT: (cell type enhanced, 80.7 nCPM)

Gene class: Elevated expression in Enteric transient amplifying cells (cell type)
